Relations of Homo sapiens CCDC150 in MSigDB transcription factor motif sets, through Pathway Commons

CCDC150 has its expression controlled by E2F1; NRF1.